# presynaptic cytosol

Organism: Rattus norvegicus
Source: Gene Ontology annotations
Aspect: cellular component
Evidence codes: EXP inferred from experiment; IBA biological aspect of ancestor; IDA direct assay; IEA electronic annotation; IEP expression pattern; IMP mutant phenotype; ISO sequence orthology; NAS non-traceable author statement

The region of the cytosol consisting of all cytosol that is part of the presynapse.

Genes annotated directly (25):
- Camk2a (calcium/calmodulin-dependent protein kinase II alpha): is active in, IDA (part of glutamatergic synapse; part of hippocampal formation) PMID:17957478
- Ogt (O-linked N-acetylglucosamine (GlcNAc) transferase): is active in, IDA (part of glutamatergic synapse; part of cerebellum) PMID:12618343; IDA (part of GABA-ergic synapse; part of cerebellum) PMID:12618343; IDA (part of cerebellar granule cell to Purkinje cell synapse) PMID:12618343
- AABR07013776.1: located in, IEA
- Calm1 (calmodulin 1): is active in, IDA (part of Schaffer collateral - CA1 synapse) PMID:22848456; NAS (part of Schaffer collateral - CA1 synapse) PMID:22848456; IEA; ISO | located in, IEA
- Prkce (protein kinase C, epsilon): is active in, IDA (part of glutamatergic synapse; part of hippocampal formation) PMID:8481800; IDA (part of cerebellum) PMID:8481800
- Marcksl1 (MARCKS-like 1): is active in, IDA (part of brain) PMID:8557647; IEP (part of brain) PMID:8557647
- Calm3 (calmodulin 3): is active in, IDA (part of Schaffer collateral - CA1 synapse) PMID:22848456; NAS (part of Schaffer collateral - CA1 synapse) PMID:22848456; IEA; ISO | located in, IEA
- C9orf72 (C9orf72, member of C9orf72-SMCR8 complex): is active in, IBA; IEA; ISO
- Marcks (myristoylated alanine rich protein kinase C substrate): is active in, EXP (part of cerebral cortex) PMID:2332803; IDA (part of cerebral cortex) PMID:2332803
- Calb1 (calbindin 1): is active in, IDA (part of amygdala) PMID:12528187
- Stxbp5 (syntaxin binding protein 5): is active in, IDA (part of neuromuscular junction) PMID:9620695; IDA (part of Schaffer collateral - CA1 synapse) PMID:9620695; IDA (part of cerebellum) PMID:9620695; IEP (part of neuromuscular junction) PMID:9620695; 2 more
- Anks1b (ankyrin repeat and sterile alpha motif domain containing 1B): is active in, IDA (part of hippocampal mossy fiber to CA3 synapse) PMID:20575057; IBA
- Ncs1 (neuronal calcium sensor 1): is active in, IDA (part of calyx of Held) PMID:11910115
- Lrrk2 (leucine-rich repeat kinase 2): is active in, IDA (part of cerebral cortex) PMID:18445495; IDA (part of hippocampal formation) PMID:18445495; IEP (part of cerebral cortex) PMID:18445495; IEP (part of hippocampal formation) PMID:18445495; 2 more
- Sncb (synuclein, beta): is active in, IDA (part of cerebellum) PMID:7877458
- Rabep1 (rabaptin, RAB GTPase binding effector protein 1): is active in, IDA (part of forebrain) PMID:9742146; IEP (part of forebrain) PMID:9742146
- Baiap2 (BAR/IMD domain containing adaptor protein 2): is active in, IDA (part of glutamatergic synapse; part of hippocampal formation) PMID:15673667
- Hap1 (huntingtin-associated protein 1): is active in, IDA (part of brain) PMID:9742138
- Gda (guanine deaminase): is active in, IDA PMID:10595517; IMP PMID:10595517
- Syt1 (synaptotagmin 1): is active in, IDA (part of hippocampal formation) PMID:28686803
- Sumo3 (small ubiquitin-like modifier 3): is active in, IEA
- Fus (Fus RNA binding protein): is active in, IDA (part of glutamatergic synapse; part of hippocampal formation) PMID:26834559; ISO
- Trim9 (tripartite motif-containing 9): is active in, IDA (part of brain) PMID:11524423; IEP (part of brain) PMID:11524423
- Calm2 (calmodulin 2): is active in, IDA (part of Schaffer collateral - CA1 synapse) PMID:22848456; NAS (part of Schaffer collateral - CA1 synapse) PMID:22848456; IEA; ISO | located in, IEA
- Gdi1 (GDP dissociation inhibitor 1): is active in, IDA (part of hippocampal formation) PMID:20926670

Genes annotated directly: is active in, ISO (21):
- Prkcb (protein kinase C, beta)
- Ppp3cc (protein phosphatase 3 catalytic subunit gamma)
- Ppfia2 (PPFI scaffold protein A2)
- Hnrnpab (heterogeneous nuclear ribonucleoprotein A/B)
- Senp7 (SUMO specific peptidase 7)
- Prkca (protein kinase C, alpha)
- Ube2i (ubiquitin-conjugating enzyme E2I)
- Erc1 (ELKS/RAB6-interacting/CAST family member 1)
- Ppt1 (palmitoyl-protein thioesterase 1)
- Fmr1 (fragile X messenger ribonucleoprotein 1)
- Sh3gl2 (SH3 domain containing GRB2 like 2, endophilin A1)
- Fbxo45 (F-box protein 45)
- Sumo2 (small ubiquitin-like modifier 2)
- Senp6 (SUMO specific peptidase 6)
- Stxbp1 (syntaxin binding protein 1)
- Arl6ip5 (ARF like GTPase 6 interacting protein 5)
- Tnk2 (tyrosine kinase, non-receptor, 2)
- Pias3 (protein inhibitor of activated STAT, 3)
- Htt (huntingtin)
- Senp5 (SUMO specific peptidase 5)
- Sumo1 (small ubiquitin-like modifier 1)

Genes annotated directly: is active in, IEA; ISO (6):
- Prkcg (protein kinase C, gamma)
- Pnkd (PNKD metallo-beta-lactamase domain containing)
- Ctbp2 (C-terminal binding protein 2)
- Usp14 (ubiquitin specific peptidase 14)
- Pias1 (protein inhibitor of activated STAT, 1)
- Senp1 (SUMO specific peptidase 1)

Identifier: GO:0099523
Parent terms: is a cytosol; part of presynapse
